Compound: lofepramine
Species: Homo sapiens
Database: DrugCentral

Targets (12):
- ADRA1A (adrenoceptor alpha 1A): pKi 7; gpcr
- CHRM1 (cholinergic receptor muscarinic 1): pKi 7.174; gpcr
- CHRM2 (cholinergic receptor muscarinic 2): pKi 6.481; gpcr
- CHRM3 (cholinergic receptor muscarinic 3): pKi 6.886; gpcr
- CHRM4 (cholinergic receptor muscarinic 4): pKi 6.468; gpcr
- CHRM5 (cholinergic receptor muscarinic 5): pKi 6.337; gpcr
- DRD2 (dopamine receptor D2): pKi 5.699; gpcr
- HRH1 (histamine receptor H1): pKi 6.444; gpcr
- HTR1A (5-hydroxytryptamine receptor 1A): pKi 5.337; gpcr
- HTR2C (5-hydroxytryptamine receptor 2C): pKi 6.7; gpcr
- SLC6A2 (solute carrier family 6 member 2): inhibitor; mechanism of action; pKi 8.268; transporter
- SLC6A4 (solute carrier family 6 member 4): inhibitor; mechanism of action; pKi 7.155; transporter
